Organism: Mus musculus
Source: miEAA, miRPathDB GO Molecular function mature

microRNAs (11):
- mmu-let-7a-5p
- mmu-miR-135a-5p
- mmu-miR-135b-5p
- mmu-miR-23a-3p
- mmu-miR-23b-3p
- mmu-miR-503-5p
- mmu-miR-5104
- mmu-miR-511-5p
- mmu-miR-532-5p
- mmu-miR-582-5p
- mmu-miR-590-5p

microRNA set: nuclear hormone receptor binding
